# isolated growth hormone deficiency

Organism: Mus musculus
Source: Rat Genome Database disease ontology annotations
Evidence codes: IEP expression pattern; ISO sequence orthology

A hypopituitarism characterized by abnormally low levels, absence or impaired function of growth hormone in the absence of abnormalities in other pituitary hormones.

Genes annotated directly (11):
- Ep300 (E1A binding protein p300): ISO from ClinVar PMID:25741868
- Ghrhr (growth hormone releasing hormone receptor): ISO PMID:8528260; ISO PMID:9845677
- Rnpc3 (RNA-binding region (RNP1, RRM) containing 3): ISO from ClinVar
- Igfals (insulin-like growth factor binding protein, acid labile subunit): ISO PMID:11248743
- Pou1f1 (POU domain, class 1, transcription factor 1): ISO from CTD PMID:9392392
- Ghr (growth hormone receptor): ISO PMID:2813379
- Ghsr (growth hormone secretagogue receptor): ISO PMID:9822798
- Hpca (hippocalcin): IEP PMID:7882001
- Zfp711 (zinc finger protein 711): ISO from ClinVar PMID:19377476
- Gh (growth hormone): ISO from ClinVar PMID:12655557; ISO PMID:27114065
- Tg (thyroglobulin): ISO PMID:11089535; ISO PMID:3366187

Further genes annotated to more specific terms (9):
Brca2 Btk Ctnnb1 Dna2 Ghrh Iars2 Larp7 Sox3 Spag17

Identifier: DOID:0060870
Synonyms: congenital IGHD; congenital isolated GH deficiency; congenital isolated growth hormone deficiency; familial isolated growth hormone deficiency; Growth Hormone Deficiency Dwarfism; Hypophysial Dwarf
Parent terms: is a Dwarfism; is a Endocrine Bone Diseases; is a hypopituitarism
Child terms with annotated genes: isolated growth hormone deficiency type II (1); isolated growth hormone deficiency type IA (5); isolated growth hormone deficiency type IB (2); isolated growth hormone deficiency type III (1); combined or isolated pituitary growth hormone deficiency 7 (1); Kowarski Syndrome (1); X-Linked Mental Retardation with Isolated Growth Hormone Deficiency (1); Alazami Syndrome (2); CATARACTS, GROWTH HORMONE DEFICIENCY, SENSORY NEUROPATHY, SENSORINEURAL HEARING LOSS, AND SKELETAL DYSPLASIA (1); Isolated Growth Hormone Deficiency, Partial (2); Idiopathic Short Stature, Autosomal (4)
